PMC9730246-Table 2.xlsx-Hub genes-LD Val Up
Homo sapiens, Enrichr library Rummagene signatures

Study: PMC9730246
Set type: gene sets mined from supplementary tables of open-access papers
Resource: https://rummagene.com/

Labelled up (33):
ANXA2 ANXA2P2 ANXA5 ARF1 CD44 CD63 CD68 CTSB FN1 FOS GSK3B HSP90AA1 HSP90AA4P HSP90B1 HSP90B2P HSPA5 ICAM1 IL10 IRS1 ITGB1 LAMP2 LGALS3 MAP2K1 MAPK1 PDIA4
PECAM1 PLEK PPARA RAB7A SEC61A1 STAT3 VCP XBP1
